C-C chemokine receptor type 4 (CCR4)
Therapeutic Target Database, successful target

Gene: CCR4
Synonyms: K5-5; CMKBR4; CD194; CCR-4; CC-CKR-4; CC chemokine receptor 4; C-CCKR-4; C-C CKR-4
Class: GPCR rhodopsin
Function: The activity of this receptor is mediated by G(i) proteins which activate a phosphatidylinositol-calcium second messenger system. Can function as a chemoattractant homing receptor on circulating memory lymphocytes and as a coreceptor for some primary HIV-2 isolates. In the CNS, could mediate hippocampal-neuron survival. High affinity receptor for the C-C type chemokines CCL17/TARC, CCL22/MDC and CKLF isoform 1/CKLF1.

Drugs by highest clinical status
Approved: Mogamulizumab (inhibitor)
Phase 2: RPT193
Phase 1/2: FLX475 (antagonist)
Phase 1: GSK-2239633 (antagonist); ATLCAR.CD30.CCR4 cells (car-t-cell-therapy(dual specific))
Preclinical: AZD-1678 (antagonist)
Investigative: N-(4-tert-butylthiazol-2-yl)-1H-indol-4-amine (inhibitor); AT-008 (antagonist); 4-tert-butyl-N-phenylthiazol-2-amine (inhibitor); 4-methyl-N-(naphthalen-1-yl)thiazol-2-amine (inhibitor); 4-tert-butyl-N-(naphthalen-1-yl)oxazol-2-amine (inhibitor); 4-tert-butyl-N-m-tolylthiazol-2-amine (inhibitor); C-014C (inhibitor); 4-tert-butyl-N-(naphthalen-1-yl)thiazol-2-amine (inhibitor); 4-tert-butyl-N-(2-isopropylphenyl)thiazol-2-amine (inhibitor); 4-isopropyl-N-(naphthalen-1-yl)thiazol-2-amine (inhibitor); N-(4-tert-butylthiazol-2-yl)quinolin-5-amine (inhibitor); N-(naphthalen-1-yl)-4-phenylthiazol-2-amine (inhibitor); 4-tert-butyl-N-o-tolylthiazol-2-amine (inhibitor); N-(naphthalen-1-yl)-4-neopentylthiazol-2-amine (inhibitor); RS-1748 (modulator); N-(4-tert-butylthiazol-2-yl)isoquinolin-5-amine (inhibitor)
